# EIL3 (AT1G73730)

Organism: Arabidopsis thaliana
Source: AGRIS AtRegNet

Confirmed direct targets, PMID 25533953 (2):
IRX9 AT4G28370
